SUPB15
Homo sapiens, Harmonizome dataset CCLE Cell Line Gene Expression Profiles

disease: acute lymphoblastic leukemia (Cell Line Ontology, CLO_0009161)

Set type: cell line
Association: gene-cell line associations by differential expression of gene across cell lines
Measurement: gene expression by microarray

High expression (399):
ATP4B, POU4F1, SLC43A2, OPALIN, OFD1, IGLL1, TTC7A, SP4, FRG2C, ADAM30, MAGEB4, VPS13B, ANKAR, GABRR3, ROCK1, ZNF107, VENTXP1, FPGS, CDK9, CD52, RCBTB1, TBC1D31, SAP30L, PSMA6, MRGPRX2,
AHDC1, IKZF2, CASP12, TBX21, PPHLN1, DAGLB, CMTM2, BMP2K, C1QTNF4, ATP8A2, GINS3, IGLV3-1, LOC286367, LOC574538, NLRC5, QRSL1, MACROH2A1, SLC35E3, NRG3, TTTY14, SNX2, MYH15, TIFAB, ALKAL2, BRF1,
LCN8, SH2D3C, KNL1, DCANP1, RASD1, DRC8, FHIT, GIMAP4, GAB1, CMTM8, CHST15, TRABD, LGR6, OR10C1, CCDC81, AFF3, SH2D4B, LAMA3, HTRA3, DNTT, HMHB1, MIR600HG, RASGRP2, MEGF11, ASB12,
DOCK11, PARP15, ZNF670, LINC00305, TRIM38, ZNF626, ADGRF2P, SUSD3, SSBP2, LOC100130458, ARPP21, FLJ38379, OSGEP, TCL1A, FUT7, CLEC14A, ABCA9, KCNA5, TOP2B, ADARB2-AS1, LAT2, PALD1, CD19, SLIT2-IT1, TASL,
VPREB3, LOC100505776, PTTG2, ZNF70, ZNF184, PHF11, GPR146, PHACTR1, SAA3P, FAM169BP, NEURL1B, ZNF22, CD34, EDEM1, PCDH12, HECW1, EBF1, PCLAF, ADPRM, ZC4H2, TTTY12, ABCG8, XPNPEP2, IGHV3-9, SLC23A1,
PTGER4, TAAR1, ELFN2, CARINH, CXCR3, FAIM, STK38, IFNA5, DMRTC2, ZNF37A, ATF6B, TRAV12-3, NIBAN3, TBC1D14, DDX17, PAN3, HPS4, VPREB1, GANC, HCG26, SETDB2, SIRT7, BLNK, PRKCE, HJV,
DIS3L2, ZNF100, FFAR1, TBL1Y, OR2L1P, TMEM70, SETD2, IGHV3-23, FCGR3B, ZNF117, AMMECR1, CKAP2L, CPNE2, CPXM1, LOC286190, GPR82, FBXW4P1, ADAM1A, LOC100130357, LIPJ, DYDC1, LOC100128751, CABS1, SLC6A19, MYOCD,
HAR1A, ATRNL1, ZFYVE27, CSN1S1, CREB1, GHRLOS, MDM2, INO80, CYBC1, C1QTNF7, ZNF682, DISP1, HIPK4, LOC286177, GP9, RFC5, PDLIM1, CAPN11, RAG1, LEMD3, GLB1L3, S1PR4, ORC6, SOCS2, LRRC8C,
RALBP1, E2F8, ANKMY1, PAG1, PIK3AP1, LEP, HLX, FRMD4B, WDR97, C19orf81, KPLCE, POU1F1, DNAAF6, SCN4A, RIOK2, GMFG, LIG4, IKZF1, ZWINT, ENG, IL7R, BORCS6, CCDC12, GDF3, MILR1,
SEPTIN9, PFKL, ARID5A, TTF1, TLE4, LOC100506470, LRRC8C-DT, LOC100652999, TAPT1, HCP5, NGLY1, KRT77, UNC45B, NEBL, ARID5B, DBIL5P2, VN1R2, ZNF69, DPP8, HLA-DPB1, BNIP2, NAV1, MTUS2, ZNF771, TRAF3IP2,
CCDC141, TSPYL6, GKN2, TCL6, DTNBP1, KCNK12, P2RY14, GRK2, VPS18, SPTA1, DDHD1, ZSCAN32, BTK, CD72, CHRNA10, HSF5, OR51B6, MED30, DCLRE1C, TCF12, ADGRA3, TSPOAP1, SPPL2B, IMPG1, C8orf33,
ODF4, NKD2, LOC728175, RBM22, INSR, PECAM1, SPP2, XAF1, KCNMB1, LCN10, STRBP, FOXP1, SRSF2, SCMH1, HECW1-IT1, CAPSL, ELOC, NAE1, LOC100128361, CRYBB2, IL12RB2, MYRIP, TBC1D7, LOC100130503, ZBED3,
ZNF195, TREH, TRAPPC8, ZNF439, COLQ, BEND5, HASPIN, ASIC5, ACCS, QTGAL, ZNF16, ZZEF1, LOC100506858, LNP1, DNAJC9-AS1, THSD7A, MS4A6A, LRRC14, RNASEH2B, IGKV4-1, GIMAP6, SLC22A16, MYO7A, GIPC3, TRA2B,
WDR49, BTN1A1, SLC35E2A, GNAO1-AS1, VIPR2, ABHD17B, TEX26-AS1, ZNF672, TRAV25, NPY, POLQ, OR5E1P, MYO3A, OMD, NCKAP1L, CLASRP, EHMT2, RBM6, NSMCE4A, TLR10, INTS7, SNHG7, FKSG29, H1-3, DEAF1,
STMN1, IZUMO2, TRIM13, FANCD2OS, HMGB1, ZNF250, FGD5, C12orf57, RAG2, NXPE4, FAS-AS1, ATF5, CAPN10, ZNF700, TTN, IGSF6, UBASH3B, CCDC83, IQSEC3, GUSBP11, CETN1, SPIC, TBKBP1, CRB2, SHLD1,
LDLRAD4, TMSB4Y, PRKACB, POLH, BCL11A, LINC00494, TCHP, MND1, RIOK1, MT1X, FNDC8, LGR5, PPP1R37, ACTRT2, APBB1IP, SNX20, ZNF696, KRT2, ZNF92, LILRB4, STK39, EMCN, ZCCHC7, GBP4

Low expression (191):
PRTN3, FBXL8, SSR3, ZNF180, MYL5, NGRN, ECE1, IMMP2L, PRPS2, LOC100289361, SIKE1, NAXD, SLC33A1, PIGH, CYSTM1, RYK, SLC30A9, DHX57, UQCC2, KIF3B, NPTXR, MUL1, SNHG11, CFAP68, FAM50A,
GAN, UAP1, ABI3BP, MKKS, NAPEPLD, FCRLB, STAU1, MAEL, LOC100507201, ID1, EPN2, HOXD3, DTD1, ITPR3, B4GALT5, ZBTB43, KPNA4, PPBP, PEX11A, B9D1, THAP10, MISO1, ENTPD7, BTG3, STXBP5,
SLC25A51, AMZ2P1, DUOX1, HEMK2, SLX4IP, PALS1, LINC00467, DLGAP4, SPAG16, RXYLT1, TRIM32, LOC401324, DYNLT3, RAB11FIP5, BAG3, PRCP, NMD3, NICOL1, VANGL1, DCHS1, PIR, SLC38A6, PDLIM5, GNPDA1, ZDHHC7,
RAD50, NDFIP1, SLC35E1, STARD10, NUMBL, HSPA4L, ARHGAP32, APOA1, WDR35, SYNGR3, NRSN2, ZNF835, ZDHHC14, NAPSA, WNT11, SLC9A5, PIH1D2, KRTAP9-3, BMPR1A, LOC642852, IQCE, HNRNPLL, CCL22, ZNF35, NAT2,
MNDA, PHGR1, ASNS, QNG1, KLF10, SPIRE1, EEIG1, ATP1A1, B4GALT4, PTPN1, SRXN1, IFT43, PNMA1, NCOR2, C8orf82, MPP3, MIGA1, BAIAP2, IMPACT, YES1, XPR1, PIP4K2A, DNAI1, MGC2889, TMEM65,
SH3BP4, MTERF1, TLCD3A, ABCB11, MREG, JKAMP, ZBTB38, TCEAL8, PIP4K2C, TUBG2, OAT, ZNF585B, IDS, NOTCH2, TIMMDC1, DHCR24, MAST2, VCL, FKBP4, CEBPD, RTL6, ZDHHC21, APLP2, MTX3, MINPP1,
CST1, TSR3, HGSNAT, KCNJ4, CNN2, LOC285423, MAP7D2, NBR1, DSTN, DAGLA, MEIOC, S100A10, MIMS2, EHD4, LACTB, NEIL3, RHPN2, FUCA2, EXD2, JUN, ARPIN, PIK3C2A, HIVEP1, IRF2BPL, CLCN3,
SKIL, PTPN13, UGGT2, HES1, BFSP1, TRIQK, PLD3, LOC100507507, ATP6V0A1, HOXA2, PVR, MORF4L2, KDELR2, GOLPH3, SERINC1, TMEM64
